Organism: Homo sapiens
Source: LncTarD

Positively regulated targets (1):
- RAC3 (Rac family small GTPase 3): Prostate cancer, oncogenic role(+); PMID 30279207

Regulator (lncRNA or gene): DCXR-DT (DCXR divergent transcript)
